Sensorineural Deafness with Hypertrophic Cardiomyopathy
Homo sapiens, Rat Genome Database disease ontology annotations

Identifier: DOID:9008768
Synonyms: Cardiomyopathy and Deafness; PROGRESSIVE SENSORINEURAL HEARING LOSS-HYPERTROPHIC CARDIOMYOPATHY SYNDROME
Parent terms: is a sensorineural hearing loss; is a hypertrophic cardiomyopathy
Evidence codes: IAGP association of genotype and phenotype

Genes annotated directly (2):
- MT-TK (mitochondrially encoded tRNA lysine): IAGP from ClinVar PMID:31965079
- MYO6 (myosin VI): IAGP from ClinVar PMID:15060111
